Organism: Homo sapiens
Source: Gene Ontology annotations
Aspect: biological process
Evidence codes: IBA biological aspect of ancestor; IDA direct assay; IEA electronic annotation; IGI genetic interaction; ISS sequence or structural similarity

Genes annotated directly (4):
- ATP1B1 (ATPase Na+/K+ transporting subunit beta 1): involved in, IDA PMID:10636900; IGI with ATP1A2 (occurs in plasma membrane) PMID:18728015; IDA PMID:19542013; IGI with ATP1A2 (occurs in plasma membrane) PMID:20100892; 2 more
- ATP1B2 (ATPase Na+/K+ transporting subunit beta 2): involved in, IDA PMID:10636900
- ATP1B3 (ATPase Na+/K+ transporting subunit beta 3): involved in, IDA PMID:10636900
- FXYD1 (FXYD domain containing ion transport regulator 1): involved in, ISS; ISS (occurs in regular ventricular cardiac myocyte); IBA; IEA

Genes annotated directly: involved in, IBA (7):
- FXYD4 (FXYD domain containing ion transport regulator 4)
- FXYD3 (FXYD domain containing ion transport regulator 3)
- FXYD6P3 (FXYD domain containing ion transport regulator 6 pseudogene 3)
- FXYD7 (FXYD domain containing ion transport regulator 7)
- FXYD2 (FXYD domain containing ion transport regulator 2)
- FXYD5 (FXYD domain containing ion transport regulator 5)
- FXYD6 (FXYD domain containing ion transport regulator 6)

GO term: positive regulation of sodium ion export across plasma membrane
Any process that activates or increases the frequency, rate or extent of sodium ion export across the plasma membrane.
Identifier: GO:1903278
Synonyms: positive regulation of sodium ion export from cell; up regulation of sodium ion export from cell; up-regulation of sodium ion export from cell; upregulation of sodium ion export from cell
Parent terms: is a positive regulation of sodium ion transmembrane transport; is a regulation of sodium ion export across plasma membrane
Regulates: positively regulates sodium ion export across plasma membrane
